# pituitary (part 3 of 3)

Organism: Homo sapiens
Source: Harmonizome dataset GTEx Tissue Gene Expression Profiles
Set type: tissue
Association: gene-tissue associations by differential expression of gene across tissues
Measurement: gene expression by RNA-seq

A small oval endocrine organ that is attached to the infundibulum of the brain, consists of an epithelial anterior lobe joined by an intermediate part to a posterior lobe of nervous origin, and produces various internal secretions directly or indirectly impinging on most basic body functions. (BRENDA Tissue and Enzyme Source Ontology, BTO_0001073)

High expression, continued:
PCYOX1L, PRELID3A, CCDC180, RAB2B, ING2, ARSA, MAP3K15, UBB, CYP2C8, ATP1A3, RABGAP1L, SMYD2, CDH7, HCFC1, PLGLB1, PSD, NFS1, GNRH2, CHIA, ABCA2, FMN1, HDAC11, ICE2, LKAAEAR1, PTPDC1,
PEX10, PRRC2B, KCNC3, PCDHA10, CEP290, DPY19L2P2, TMEM106C, CNNM2, KLHL2, NR1I3, GAD2, ASPDH, CALB1, SOX2-OT, MTND2P19, NXPH1, CHRNB3, OR7E161P, IMPDH1P6, TMEM182, RNF175, RBBP6, MIR431, NUTM2HP, MIR200A,
PTPN4, SLC22A6, TRPM8, SULT6B1, KCTD4, GOLGA6L9, UBFD1, CENPT, CCDC152, DLG5, AIFM3, UBQLN2, COG4, THRB-AS1, MARK1, SS18L2, SV2C, USP48, LINC00911, SFTA3, EIF3L, VASH2, CYP4F62P, ZCRB1, BEND4,
FOXI2, NIT1, TRNT1, HSP90AA1, ACADVL, MCCD1, ERCC5, ZNF271P, ILF3, STX18-AS1, RAC1P3, TIGAR, KCNJ6-AS1, RPL7AP60, TUBG1P, PON1, LRRC61, CDK5R1, MLNR, HMGN1P20, PITX2, ANKRD13D, RPL31P50, FPGT-TNNI3K, MICF,
ZSCAN5DP, SIX4, RP9P, DCX, KCTD2, RPRD1A, GALNT9, FKBP10, FAM151B, COL11A1, ARPP21, SCARNA10, FABP7, CCDC166, TSPYL5, DDX11L16, E4F1, FAM216A, ZNF773, EIF3LP1, PRKCSH, PRRT2, SVOPL, CTC1, VPS33A,
HDGFL3, PCDHA13, MCAT, RAI1-AS1, AFG1L, OAZ3, CBY3, STKLD1, MRPS33, CEP97, MPV17, PITX1, CHCHD6, BCAR1, ZNF81, CNGA4, ANKRD20A8P, IGFL1P1, SENP3, GNPDA2, CALCR, DEFB123, TENT5A, LINC00620, THAP12P8,
OR7E158P, DNASE1L2, C1QTNF9B, KRT18P62, NKX2-1, APRG1, TRIM52, ODC1, GNPTG, PUS3, ZNF396, RNF216P1, LINC00614, TIPIN, ZMYND10, NKAIN2, XTBD1, SUN1, ELMO3, SRPRA, DYNC1H1, AMN1, SDHAP3, LINC00174, FAM86MP,
ANKRD13C-DT, PROZ, CNGB1, RNF170, SMG6, KARS1, DISP2, GRM3, OBSCN, CADM2, ZNF575, EFCAB10, SINHCAFP2, GAPDHP21, RFKP1, MFSD6L, ZNF75A, ZDHHC8BP, ALG2, FZD3, ACNATP, PACS2, RAI1, RPS6KA2-IT1, NAA38,
HSPA8P5, SARS1, ZNF542P, CIMAP3, BMS1P1, NRG4, CSPG4P5, PPIEL, SRP9, DHX34, RFPL1, SMPD3, SPATC1L, KCNV1, LDHAP5, MALRD1, CFAP300, VEZT, SLF2, THAP12P2, CLUHP3, LARP1B, PLD5, IFI27L2, DOCK3,
SNX29, CLNK, COL18A1-AS2, ANGEL1, LHX5, PDE6B, SNRNP25, KCNA2, ZNF746, KRTAP20-2, MAK, PHKA1-AS1, PRMT9, EGOT, HNRNPA1P57, GORAB, GOLGA2P4, ATP2B3, RAB5CP1, ELMOD2, ACAD9, AGO1, KLRD1, COLQ, ZNF583,
DDX5, GNG10, SLC8A2, DUT, GCNT7, CDK7, NEFL, CDR2, RNF208, OR7E93P, NEK11, RPS14P3, VPS26B, HEY1, TKTL1, ARHGAP35, NARF, DNAJA4, ZNF221, KRT84, PPP2R3B, GRM7-AS1, MED25, AIRN, RASA4DP,
CYP4F25P, CSNK1D, KRT18P63, SLC25A38, SRPK3, OR7E157P, SLX1A-SULT1A3, ASAP2, LINC-ROR, KRTAP12-2, TTC24, PCMTD2, PRELID1P4, ARFGEF3, PMPCA, TAFA2, SPINDOC, ARHGEF4, FRRS1L, TRIM61, MTCP1, OPRK1, NUP58P1, SLC4A3, MAGED4,
TMEM190, EFNA5, SLC46A3, KDM5C, ALDH18A1, AMZ1, TBL1X, SYT1, HSPD1P6, SMARCB1, COL4A3, ZNF37BP, HYOU1, ERMARD, FNDC11, USO1, VMAC, CEACAM19, RNU7-63P, RPL9P30, SLITRK1, TLL2, LINC00942, GOLGA8B, FAM138D,
KXD1, MOGS, HSPB9, BTBD9, PPM1E, RAB11B, GOLGA8Q, ZNF559, ST3GAL3, FMN2, LDHAP3, SRPRB, UQCRB, DCC, NPHS2, TUT4, CTBP2P7, NAP1L1P2, GAPDHP55, AMIGO1, ZNF549, DNAI2, CPB2-AS1, HTR4, SCT,
NCAPD3, PRKCE, PRSS45P, SUZ12P1, ANP32CP, GEMIN8P4, ATP6V1G1P2, AVP, SIL1, SOCS2-AS1, IFT25, VENTXP5, TEKT2, FSTL4, HEMK1, KRTAP12-1, SENP3-EIF4A1, GALP, SNORD116-12, SERBP1P3, CPSF6, UQCRHP2, SMG7, RGS8, CLUL1,
DNAJA1, MORF4L2, PPP2R2C, RIC8B, ESPNP, YEATS2-AS1, RNF182, SNX18P2, TAOK2, NAA60, RTL8A, PAQR6, ZNF682, DPPA2P1, CEP85L, ONECUT2, FAM120C, NF1P8, CLCC1, COQ10A, C12orf76, PPIP5K2, NSD2, MIR3176, RBBP5,
LAMTOR5-AS1, SIMC1, FAIM2, AMOT, KLF12, CAMKMT, PURA, ST8SIA6-AS1, TVP23BP2, ATP6V0B, GVQW1, DMTF1, NUDC, VN1R48P, TXLNG, TMEM80, PHKA1, CWC25, RGPD6, TIMM29, HID1, CGB8, IFIT1, ZMYND10-AS1, RSPH10B2,
CADM1, GAPDHP73, TTLL11, LINC00951, MRPS25, SMIM14, NDUFC1, GNB2, LRP8, OR7D2, PA2G4P4, PRRC1, OR2L2, SUSD4, RPTOR, GPC5, CTXN1, PBX2, ARVCF, GBX1, SNRPD2, SAMD11P1, PAQR9, CHST10, CSPG5,
SOHLH2, SLC2A13, ARMC6, CFAP43, DNAJC10, ZNF827, AHCYL1, LMTK1, AIMP1P1, TAF13, ZNF181, LRRC66, NABP2, TMCC1P1, STX2, HCN1, PRDX5, ISCA1P1, GSAP, METTL6, MIR4700, PRPS1, NUTM2D, RCHY1, TRIP4,
PLEKHM1P1, AK8, NEK10, RFX2, PAICSP6, SAMD14, CDC7, NUBP2, DGKG, LRRIQ1, CADM2-AS1, ZGPAT, FOXD4, PHKG2, LIG1, FOXD4L3, SPACA6, CMSS1, BRICD5, DNAJC19P9, SYT10, CLK3, GOLGA8N, PGGT1BP1, INTS9,
RNF6P1, SNORD114-2, TTYH1, TADA1, TMEM225B, GSTT4, WRAP53, TTTY18, CACNB2, RNA5SP118, NAV2-AS4, PCDH8, CDC25B, RWDD4, TUBE1, TRIM36-IT1, DCDC2C, SEMG2, TMCO1, TRPM3, PSEN2, HESX1, FKBP3, FSD2, RADIL,
PLGLB2, HDGFL2, SGK3, RPS3AP14, PAPPA2, KRR1P1, BIRC6-AS1, TFAMP1, GOLGA8O, CEP170B, SNORD14E, KDELR3, DDX11-AS1, CLCN4, GAPDHP23, FGF9, QPCT, NDFIP1, EEF1A2, KLHL3, PEG3, LINC00332, GOLT1A, SMIM11, FAM185A,
CRADD, FAM174B, DUSP29, ACBD7, BTF3P4, ASAH2, MIR369, MIR548H1, CELF5, SYT12, MAST3, GAST, SNX25, UBE2DNL, PCDHGC5, FAM81A, NEMF, WASF1, HAGH, ATP6V1B2, RPRML, SCRN1, BARHL1, ZFAND2B, SCGB2B2,
KCNH7, TNPO2, FAM201A, HSFY1, SPMIP2, EIF1, TNPO1, RPS3AP34, ZNF493, SENP5, PGAM1P4, SRRT, GOLGA8R, SELENOH, FTMT, ANKRD13B, CNPY1, TRBV8-2, FAM138A, OARD1, ST6GALNAC5, SLC4A1AP, RAD51-AS1, BANF2, HDAC9,
TIGD3, IP6K1, LAMP5, MARCHF3, FEN1P1, BPGM, MKRN3, SLC24A4, LINC00315, LINC01192, SPMAP1, MATCAP2, DNAJC19, SELENOV, HMGN2P28, LRRC36, TP53TG3B, PASK, SHROOM2, GADD45G, CCDC186, TMCC2, IQCN, MIR412, SCAND3,
LHX2, COMMD4, P4HA2-AS1, ARPC5L, STPG2-AS1, HMGN1, B4GALT6, NKX2-1-AS1, PLCB4, COX7A1, TSPAN33, ILDR2, GFM2, ZC3H14, CCNC, MEGF11, RPL17P26, ISCA2, BLOC1S2, GLIS3-AS1, DSTNP1, GPR101, MYH16, TUBG2, MIR1302-9,
HM13, ZFP82, OR5S1P, RPL19P18, POT1, POP5, LINC00877, MTND2P14, LRRC14, ZNF227, PPP1R2P10, CDK2AP2P3, USP12-AS2, MRPL40, HNRNPDLP2, CORO7, LIX1, SPEF2, CYP2D6, LOC101928880, ARHGEF3, SNORD116-16, ASCC3, NXF4, ALG1L9P,
SMPD1, SACM1L, TDO2, PPP5D1P, FAM107A, SV2B, RGS4, MAD2L2, PCDHB8, PATE3, HCRTR2, FUBP1, H2AX, LIF, SLC9C2, TAS2R63P, TOMM34, SNX18P14, TIMM23B-AGAP6, ASNSP1, ARRDC1, GREP1, NKX2-8, ILF2, CIAO2B,
PSME2, ZNF292, RNU5F-3P, JUND, SPTB, ZNF324B, CES5AP1, KRTAP5-2, FCF1P7, MIR9-3HG, TMEM74B, TESMIN, MICOS10P3, NDST3, OXT, AGAP1, GLYATL3, KBTBD4, ZNF251, KRTAP10-7, DNM1P47, SKP1, PSMB5, EDEM2, COL25A1,
MLST8, ZNF658, KCNK18, ZNF565, TOMM5, WNT10B, KLKB1, GNL1, USP17L14P, HLA-T, GJA1P1, FUT2BP, PWWP2A, IVD, SPACDR, SIDT1, CCS, RTL8C, GMCL1, C11orf16, ZNF536, TMEM169, NDUFB8, MCOLN1, CHRNA4,
AGKP1, USP24, MTND1P27, ASPNAT, TRIM41, BLM, DND1P1, B4GALT4, OR10G2, APBA3, HSP90AB1, MRPS6P2, DDX11L2, NOX5, BBS7, DYNLL2, LINC00492, CDK14, U2AF1L4, STON2, RTL9, RD3, ATP2B2, MPHOSPH6, SRRM2-AS1,
TEX56P, METTL15, ELOVL4, MEGF10, SLC1A6, NOVA1-DT, SSTR3, IGBP1P3, DUS1L, OR4A43P, GAPDHP58, EIF4A2, LUC7L3, TMEM126A, GCNT1P2, LINC00515, SLC25A35, SLC35G5, MXD3, LGI1, PINLYP, RPLP1P11, LINC00881, ADCK2, FAM86C2P,
PRDX4, ETF1P1, STARD6, EEF1A1P8, KRT25, KLC4, WDFY3, RSAD2, RPIAP1, MAP7, TMEM158, ZNF518A, HSD17B7, TRIM2, TRIM62, RPLP0P1, PLSCR2, BTBD18, LRRC46

Low expression (1380):
SIRPD, MIR3615, MIR614, MIR941-3, RNA5SP354, KRT8P14, LINC00477, OR2AG2, H2AC19, GAPDHP14, POLE4, OR10A2, TRAV8-5, MAGEA11, ADAMTS20, CTAGE13P, ACTBP11, EIF4EBP2, DRD5P2, IFNA17, FAM25HP, EEF1DP1, COXFA4, OR2R1P, RNF5,
STAU1, DHX9P1, AKR1C6P, UGT1A9, RNF125, SUCLA2, OR2T10, ANKRD30A, RAP2C, CPM, MRPL37, HOXC13, IGKV6D-21, IGKV1D-17, MIR6723, RSL24D1P1, GTSF1, PPARG, RNF5P1, MAFB, HOXA-AS2, POLE3, YBX1P5, PLEKHF1, ZAR1L,
SSX5, ZNF367, REST, H1-5, HOXB2, NCAPD2P1, H3C11, IGHV1OR15-4, NDC1, IGLC5, RPL31P11, IGHV3-22, HOXB4, MMP27, MTHFD1, SUCLG2P2, TIMM8AP1, SDCBPP3, IGKV3D-7, ZMAT5, VDAC1P2, VCAN, MIA2, TK1, TMEM97,
DAZAP2, H1-2, RSU1, SLC31A2, HOXA3, GCNT4, MARS2, PTX4, CAT, UGT1A5, DPP4, MICAL2, IL12RB2, MIR221, ZPLD1, ABCA1, ORAI1, PLIN3, HOXB3, C5orf22, IL26, KLF6, HOXB-AS4, C1QL3, HOXB-AS1,
NBPF7P, BLVRB, EIF2S1, UBQLN4P1, VCAN-AS1, MIR10A, NOTCH2, YBX1P10, CYP7A1, ABCC2, KIF4B, LIPN, AQP7P4, TOMM22, TRPV2, HOXA2, NOTCH2NLA, CITED2, SLC38A2, PSMB7, TMBIM1, LATS2, HOXD-AS2, NLN, SPC25,
PTER, NCOA4, CCDC141, SYNCRIP, NBPF10, FAM225B, KLF11, BACH1, AQP7, BUB1, SUCLG2, EIF4EBP3, CNPPD1, NDST1, LDHAP4, HOXD8, SULT1B1, MRGPRX2, SLAMF9, PPIAP7, DEFA5, SNORD1B, RPL5P17, OR52K1, OR1E2,
MTHFD2P6, CFL1P3, TPI1P3, TRGJP2, LGMNP1, TAS2R41, OR51I1, IKBKE-AS1, KRTAP4-4, RNASE8, PGGT1BP2, RPS7P15, VTRNA2-1, BZW1P1, MRPS21P9, TRBV5-5, SIGLEC18P, C11orf52, SUMO2P8, RPL31P57, PRR23E, USP29, RPS23P9, OR1N1, KNOP1P1,
CYLC1, OR52P1, MIR4260, H3C12, LINC01344, FNDC1-IT1, MIR642A, ANKRD30BP3, CD300LD, OR4N2, ST13P12, OR56B2, SMIM23, CYP1D1P, AADACL3, H2AC10P, OR4S1, GRXCR2, MUC22, FABP5P1, OR2S2, MC3R, MAS1LP1, PRAMEF11, OR12D2,
OR10H4, ASZ1, LINC00676, MAN1A1, API5P1, CST9, RTL3, MTNR1B, EHD1, FOXN3, ARRB1, NPCDR1, GLUD2, STS, SELENBP1, CLPX, NBPF17P, CDCA7, CUTC, HOXA4, EEF1A1P14, ATP6V1G3, ZEB2, HNRNPA1P41, BACH1-IT2,
IGKV2D-24, PYROXD1, MPST, KRT8P5, MTND1P23, UBE2G1, OR51D1, DCTPP1, ALPI, LBX2-AS1, LBX2, NPM1P5, MIR223, NEXN, CCNG1, RPTN, OR10Y1P, PFN1P4, MUC17, QKI, CHPT1, GLO1, IGHV1-58, NHEJ1, PRAMEF4,
SNAP29, MTMR10, SUPT20HL2, RPSAP4, PALS2, TMSB4XP2, TUBBP1, TPX2, OR4F4, RNF181, MAOA, KLK15, HNF1A-AS1, MEF2A, SNORA69, CENPI, ABCA15P, ESYT1, IGF1, BMX, SLC1A7, BRIP1, MYH4, CABP4, IFNK,
MAN2A1, SNTB1, AGPS, DDT, LDHA, IGLV4-3, HSDL2, KIF1C, WDR64, NUFIP1P1, SETSIP, UGT1A2P, FNIP2, SERBP1P6, LAP3P2, PUDP, LDAF1, AHNAK, AQP7P1, DDX54, KLHL38, ESCO2, EDN1, SLC19A3, MCM5,
RNF122, LRR1, CYP19A1, TRAV16, FAM225A, SLITRK4, KIF23, SLC43A3, ACSF2, FDPSP1, IFNL2, MOB1A, YBX1P2, HOTAIRM1, PTDSS1, VSIG4, SERBP1P5, ITLN2, TMEM140, DAAM2, GALM, SHCBP1, CASS4, EZH2, RNA5SP296,
CKAP2L, RRAS2, UGT2B15, RPS6P8, CD163, MT1M, HOXC4, SIRPB1, SPC24, SLC25A30-AS1, SFRP1, ZNF177, CILK1, TMEM123, BCKDK, BCL2L12, OR52N5, TMPOP1, RPL36AP41, RAC1P5, UBE2CP4, KRT18P35, MRPL42P2, OR2V2, RERG-AS1,
KRTAP19-1, YWHAZP6, PPIAP13, FTH1P27, LALBA, OR52T1P, MIR623, OR4M2, H3C9P, RPL36AP26, RPS3AP22, TECRP2, PSMC1P4, OR52U1P, OR6T1, PIWIL3, CSN3, ADIPOR1P2, COX5AP2, OR4D6, SPANXD, SIGLEC20P, ANXA2P3, EIF4BP8, USP12PY,
MS4A5, OR5AU1, HYAL6P, AKR1D1P1, TUBB3P1, CRAT, ADAM30, OR4D2, PSMC1P7, TEX36, XPNPEP2, TAAR6, IGHV3OR16-9, CCDC43, OR6C2, OR2M7, CST8, ADA, OR10W1, LYPLA1P3, OXA1L, UBQLN4, OR10J5, INSL4, OR10R2,
ZNF101P2, AQP7P2, MRPL15P1, OR2V1, RNA5SP132, OR2J1, KIF14, PIEZO1, VCPIP1, PRDM13, PRNT, MYC, REXO1L1P, CLDN10-AS1, ADRB2, IGHV1-17, LINC00520, FAM180A, LINC00226, RPL5P5, PTGFR, NUS1P3, RASGRP4, OR5K3, LGALS12,
OR10A3, ACTBP2, OIP5-AS1, RBM43P1, HSP90AA4P, CIDEC, TLR8, CCDC83, FLT3, OR2A15P, FLOT2, SLC22A25, PRR32, CASP10, SLC25A5P2, FNDC1, DSC2, UBE4A, ASPA, EXOSC5, CLLU1, ONECUT1, MIR4687, FABP4, TRPC2,
RBBP4P4, IGHV3-71, UBE2V1P2, AMOTL2, IMP4, OR5P3, FAM47B, CDH19, MRPL10, ZNF716, SLAMF6P1, CD1B, DSCC1, IRAK2, TJP2, CCNYL1, TCP1, NFIB, HOXA5, IGKV2D-28, AQP7P3, CYB5R2, UQCRBP2, RPL39P5, SPRY2,
RNASE1, RELB, TUBB, ST6GAL2-IT1, PDGFRA, LEP, SCARB2, C5orf24, AGFG1, PEX19, EGFR, RAF1, PGAM1P2, GSPT1, PDSS1, OR5T3, IGHV3-41, SEL1L, TUBA1C, ANXA4, STOM, ZNF479, RPL39P, CLIC4, ADRA1D,
YBX1, MAP3K20, OSCAR, CDCA7L, AQP9, ZBTB18, PTH, CCL18, UBE2R2, ADAMTS12, ALDH1B1, SVEP1, CD44, HOXA7, GASK1B, BTG4, PXMP2, OR7G1, LINC01839, LPP, RP1, GPR157, OR52W1, HSPA8P4, LPCAT2,
ZEB2-AS1, BUB1B, TOP2A, VANGL1, SNORD100, GJA5, HOXA-AS3, ADGRE5, IFNGR1, CRTAP, AIFM1P1, HOXC6, ITIH6, UBASH3B, ADAM9, SERBP1, SMAP1, SERBP1P1, PLD1, RNPEPL1, POLR2E, NUDT4B, SGK1, CD302, PRIMA1,
CENPU, SH3BP4, PDE1B, PAK2, GJA10, SKA3, PIK3R1, OR2J3, RAD51AP2, SHLD2P1, TNIP1, WWP1, MAP3K20-AS1, UHRF1, ZDHHC3, PPP1R18, IL1R2, HNMT, YBX1P1, DNMBP-AS1, TRIM24, ALOX5AP, LINC00974, INF2, NT5C1A,
PRR27, VNN1, NUPR1, LINC00639, MRPS18A, CLEC4G, EXO1, TNFRSF8, TAF9BP1, PLS3, GOLGA6D, LPAL2, EIF1AXP1, METTL8, P2RX1, PSORS1C2, VAMP5, NFKB1, RASSF3, PA2G4, ASPM, RERG-IT1, MYL12A, ASB17, IL23R,
CENPF, CD36, MBL2, STRN, SGCA, TNFRSF10B, NPC1L1, ERFE, RNU1-22P, OIP5, NTAN1, MAP4K4, HJURP, TNS1, TCF19, ANGPTL1, RNFT1P2, LINC00705, RPL7AP3, H2AJ, MBOAT4, IL1RAPL2, HOXB7, COX10, GALK1,
CPTP, CALR3, SLC7A7, H2BC11, MT2P1, HOXD9, CRLF2, MYL12BP3, KRT19P4, PHB1P3, EEF1A1P7, DEFB109B, H4C6, HEG1, NRBF2P4, UNC93B8, FAM25EP, KRTAP9-2, RNA5SP467, OR2W6P, FAM177A1P1, PRAMEF1, ENTR1P2, RPS10P14, RFPL3,
RPL17P40, HMGB1P26, SNORD117, HNRNPA1P55, OR14L1, OR5H6, EIF4BP9, RPS17P5, TUBBP6, IFNA10, RPS12P23, KRTAP19-8, MIR192, HNRNPCL1, LINC02874, C10orf120, IFNA16, KRT8P24, OR10C1, OR10G7, OR5AN1, HMGB3P3, HLA-DPA2, NPM1P8, DSCR4,
IGF2R, OR4M1, SNORD3C, OR2T2, CLYBL-AS1, OR1S1, DUXA, RPL7P36, LINC02912, PGAM1P10, TRBV10-1, OR6N1, OR5P4P, OR11H2, CXCR5, NEU2, LINC00681, OR2G3, OR4C6, TST, OR2G2, IGKV3OR2-268, DYNLT3P1, OR5D13, HNRNPH1P3,
OR2M5, PRRT4, TFAP2D, CCNQP1, NUP43, OR5AC2, TRIM49B, POM121L12, RNF144B, OR2T1, NAMPTP1, PHB1P11, OR4D5, TRIM43CP, OR4B1, RSU1P2, OR4K5, OR5H1, ZSWIM5P3, LINC02906, OR5H14, CATSPER1, GNAT3, OR1A2, HFE,
MDM2, OR5M1, PACSIN3, ABCB10P1, OR51S1, SOD2, OR5L1, SNAP23, VAMP7, RXFP4, OR10J1, SNORA64, INGX, ZNF823, AIMP2, DSEL, OR5J2, MELK, ANP32BP3, OR2G6, OR4F15, TGIF2LX, FPR1, OR4A16, TNFSF8,
EIF4EBP1, KCTD12, PRAMEF2, IGHV3OR16-8, ZNF402P, RETSAT, IGHV3-16, CHRNA5, TIFA, THAP12P7, HOXD12, FPR2, CD84, SENCR, KIF20A, SLC44A2, OR4D9, DYM, FTLP2, OR52A1, ANGPTL2, ABRAXAS2, SIGLEC15, ACSM5, OR2W1,
AIFM2, GLUL, LINC00968, ANKRD18DP, CEACAM18, CRK, IL27RA, TUBBP9, XRCC6P4, OR2T3, LINC00989, ADGRG6, FBLN2, RAB32, SLC17A2, HMGB3, ANXA11, DIAPH2, SHMT1, MICB, HNRNPA1P4, PBK, ERBIN, PRKAA1, AOC4P,
H2AC11, HPD, ENTPD5, OR8H2, ITGA5, SLC25A5P7, GPR17, OR4N5, PTAFR, LINC00536, SLC25A43, OR4C46, HSPB6, ST6GALNAC1, FCGR2B, JADE3, EGFR-AS1, RPL7P50, SDHD, LPP-AS2, CHAMP1, NUDT8, DEPDC1, DOCK10, GSTM2P1,
BZW1P2, RNF126P1, DIO3, IGHV3-35, KNOP1P4, MILR1, OR14J1, BCCIP, ANTXR2, OR5H8, ZDHHC20P4, TNFAIP8, NUDT1, PTGIS, OLIG3, EDAR, MID1IP1, ZFP36L2, RHBDF2, RPL13AP20, PSG7, TGOLN2, GRTP1-AS1, RNVU1-19, IGHV3-38,
FANCI, HOXB-AS2, CFD, MTND1P3, CSF1, COL27A1, CAV1, MRE11, CAV3, DIO3OS, GPATCH4, IGBP1P4, GJC1, DEPDC1B, HOXA6, HOMER3, COMP, TRIM38, FRRS1, ELK2AP, CD300LG, GPR146, GID4, EPS8, SLC43A1,
RBM7, ADTRP, C1orf198, LIMD1, PDHA1, BST1, ATP5F1AP1, LIN9, G3BP1, GNG5, ABT1P1, HAND2-AS1, NDC80, RPS12P27, NECTIN3, LSMEM2, RPS26P11, SLC39A11, RPL37AP1, BRCA2, RPL7P47, LINC00570, OR8D1, PAPSS2, NXT2,
OR5E1P, APOOL, HOXC5, NCKAP5-IT1, MYO7B, AHR, PKD1L2, E2F3, RERG, DPRXP4, TRIM53CP, IGKV1OR-2, NAMPT, BEAN1, POU3F1, DNMBP, ACTA2, CES1, PKN3, VEGFA, TNS3, PRPS2, UBE2D3P1, OR4K17, GMFBP1,
PLN, BATF, IARS2, FHL3, FABP5P2, CXCL12, MIR135A1, TAS2R60, TNFAIP2, ACTA2-AS1, STYX, KBTBD13, CCDC140, H4C15, TMBIM6, LBP, CTDSP1, ADH5P4, PPP1R3B, RAP2B, IL16, MCM8, MAPKAP1, SLC35A4, RHOQP1,
NPR3, PRRG1, GPR137B, UTP25, RPS7P4, MT1E, SLC25A6P3, AOX1, HOXD3, C10orf105, DMAC2, NATD1, RPS7P6, RECQL, MAGEB6B, TRARG1, TMEM252, POU5F1, TRIM44, MRAP, OR7E94P, CCL21, TMEM37, ITPR2, YAP1,
HAGLR, NMT1, CDA, RETN, PSORS1C3, AVPR2, CEBPB, SIRPB2, AURKB, TPRG1, DLGAP5, CPA3, FTH1P5, CCN5, FIBIN, TRAV21, VGLL3, FCHO2, GUCD1, HOXD11, INKA2, PLEKHG3, IL1R1, CYFIP1, PDCD1LG2,
HOXB-AS3, ACO2, ANO6, OR10Q1, TSKS, PCDH7, MRPL39, RNASE2, CDH23, EDDM3A, HORMAD1, MEIS1, RCC1, SPPL2A, RNF13, SZRD1, TMEM236, MIR632, SNORD4B, AMMECR1-IT1, SNRPGP9, RNA5SP52, NPAP1P2, RPL13P2, MIR27A,
RPL3P10, HMGA1P1, SNORA36B, NPM1P31, RNY4P4, MIR3138, TEDAR, EEF1DP5, CDH12P3, MIR1255A, RNA5SP379, TSEN15P1, SNORD116-17, TUBBP2, SNORD103B, OR2A12, RNU6-82P, OR4K1, OR7E15P, RPL6P30, OR5A2, MIR3939, ZBED1P1, SLC25A51P3, ULK4P1,
KRTAP12-3, STAT6, PSMD12P1, KRT8P1, HMGN1P10, LDHBP2, HNRNPA1P31, PCAT2, HNRNPA3P13, OR5B1P, MAPK6P4, OR4F17, KRTAP13-1, SPTLC1P5, OR6K6, OR5H2, MAGEA7P, OR10P1, RPL36A, OR8I2, IL31, SAR1AP1, RPL7P22, OR9Q2, SNX18P23,
HNRNPA1P43, EFCAB3, TIMM8A, OR10K1, DEFB116, PPIC, TRBV5-7, RERGL, TAS2R16, PABPC4, MAGEB16, SLFN5, LATS2-AS1, OR9I1, FEM1C, PSMC1P2, XYLT1, OR8H3, H1-3, OR51C1, OR10J3, IFITM9P, ALDH6A1, OR7D4, CBX3P9,
DSCR10, METTL13, OR6C70, SNAI2, HMGB3P4, EEF1A1P22, BMS1P3, FGR, GEMIN8P2, NRBF2P1, CLSPN, OR6C65, TXN2, GSTT1, TRBV1, SIGLEC6, ADAP2, OR1M1, OR6C3, TRIM48, KLF4, IFNA22P, PSME3, AOAH-IT1, PCNAP1,
OR5M10, SOX5P1, OR5AR1, TAGLN2, DHRS4, TRIM49D1, MIR1272, NANOGP6, OR1A1, CDK2, CAPZA2, OR5T2, MKI67, WLS, IHO1, OR2U1P, SNX29P1, ACSS2, TGIF2, MYH9, TXNIP, WBP1LP2, MRTO4, TLR3, OR52I2,
ANKRD50, PSMD6-AS2, GIP, BIRC5, ACTBL2, OR52L2P, OR10V2P, TNXB, EI24P4, UGT1A11P, ALDH7A1P2, ATOH1, LYZ, TFPI, MIR4683, ADO, IQGAP3, CD82, MRPL45, ADH4, OR8H1, SLC9B1P2, CLEC4D, LINC01840, H2BC10,
LILRA2, HMGB3P31, NCAPG, GYPC, TGFBR2, PPP2R5A, RPL4P2, ZBED1, UNC93B2, KDM7A, ZBTB42, CMTM7, SIGLEC14, ABRA, DTWD2, FTH1P7, RPL7L1P8, FAM171A1, TAAR5, OR5AK2, EHD2, NDE1, APOL6, STXBP6, NUDT19P5,
TAGLN2P1, LRP10, KRT18P8, CAV2, SLC46A2, PRAMEF10, EFTUD2, SEMA3G, ACOT1, DPT, ALOX5, KIF18B, PRX, CGAS, UBE2C, DDIAS, SALL1P1, HAUS1P2, CRHBP, BYSL, VSIR, SP5, OR8J1, FOXR2, FOXP2,
PGDP1, PCCA-AS1, EMILIN2, PICALM, TATDN1, TMEM176B, RPL23P8, PRC1, LINC00424, ZDHHC9, IGKV2D-23, PATL1, OR5K4, CLLU1-AS1, CCN1, ZNF215, SUCNR1, GINS1, LINC00189, OR2T11, RBMXP1, PARP4, PDE4A, OR52V1P, APCDD1,
WWC2, SNX6, POLQ, VPS4A, KRTAP15-1, ODF4, EEF1DP3, OR4Q3, PPP1R14BP3, RELL1, TRAV29DV5, PLCG2, MIR573, ADPRH, MMACHC, IL21, COL6A3, FILIP1L, PLA2G5, NRP1, STARD13-AS, RPS3AP49, CCNB2, BICD2, C3,
GALNTL6, PLPP3, NIBAN1, TBL1XR1, NKX2-3, GRHPR, APLP2, IMPDH1P10, AMZ2P2, MIR199A2, HSFX2, MRPS35, AWAT1, GARIN4, ETS1, HOXA10, TP53, FAM124B, FCRL4, SEPTIN10, ARHGEF10L, PSMC1P1, RNF38, WDR89, NLRP10,
EEF1B2P3, WIPF1, FOXB2, EIF3A, NEXN-AS1, PRR11, LRRC15, HOXB6, PRDX1, PDK4, CENPL, RNA5SP39, VPS26A, EIF4A1P6, OR4D10, FN1, KRTAP10-13P, NEDD9, PARPBP, OR5AS1, TNPO3, ICAM4, RNASE13, TSR1, BEND3P3,
MYLK, TMEM102, LLPH, TMEM50A, OPLAH, SWAP70, GHR, ZBTB16, HAND2, SYT15, COL3A1, CDC42EP1, RAB13, OR4K13, SLCO4A1, MIMS1, HNRNPA1P67, ITGB2, E2F8, OR11A1, OR2B11, PTCHD3, RACGAP1, FHL5, ADAMTSL4,
BECN1, S100A4, VTA1, CRIM1, RPS6KA4, CASQ2, DIAPH3-AS1, SLC29A3, KPNA4, DDX6, CMTM6, ITGAM, OR8D2, BLMH, TMOD3, POLR1F, MRGPRX3, RPL13AP7, IRS1, MYRF, LDLR, TSPO2, MT1JP, COLEC12, FOXO3,
ELF1, PDLIM1, OR8B2, PNMA6B, IMMP2L
